# hyper IgE recurrent infection syndrome 4

Organism: Homo sapiens
Source: Alliance of Genome Resources disease annotations
Evidence codes: IAGP association of genotype and phenotype

A hyper IgE syndrome that has material basis in homozygous mutation in the IL6ST gene on chromosome 5q11.

Associated genes (1):
- IL6ST (interleukin 6 cytokine family signal transducer): implicated, IAGP

Identifier: DOID:0080596
Synonyms: HIES4
Parent terms: is a autosomal recessive disease; is a hyper IgE syndrome
